# actin cap (GO:0030478)

Organism: Mus musculus
Source: miEAA, GO Annotations indirect mature

microRNAs (8):
mmu-miR-340-5p mmu-miR-181a-5p mmu-miR-34b-5p mmu-miR-30e-5p mmu-miR-425-5p mmu-miR-17-5p mmu-miR-301b-3p mmu-let-7b-5p
